Organism: Mus musculus
Source: singleCellBase
Tissue: Liver

Markers, PMID 31398325 (1):
- Sox9 (SRY (sex determining region Y)-box 9)

Markers, PMID 31747600 (6):
Tff2, Krt7, Fxyd2, Scgb3a1, Krt19, Defb1

Markers, PMID 32513687 (1):
Epcam

Cell type: Cholangiocytes, Liver
Papers: Landscape of Intercellular Crosstalk in Healthy and NASH Liver Revealed by Single-Cell Secretome Gene Analysis | Intestinal IL-17R Signaling Constrains IL-18-Driven Liver Inflammation by the Regulation of Microbiome-Derived Products | Hepatocyte-specific TAK1 deficiency drives RIPK9 kinase-dependent inflammation to promote liver fibrosis and hepatocellular carcinoma
